GO term: conversion of seryl-tRNAsec to selenocys-tRNAsec
Species: Dictyostelium discoideum
Database: Gene Ontology annotations
Description: The modification process that results in the conversion of serine, carried by a specialized tRNA(ser) (which can read a UGA anticodon), to selenocysteine.
Identifier: GO:0001717
Parent terms: is a charged-tRNA amino acid modification
Aspect: biological process
Evidence codes: IEA electronic annotation

Genes annotated directly (1):
- sepsecs (O-phosphoseryl-tRNA selenium transferase): involved in, IEA
